Organism: Homo sapiens
Source: Harmonizome dataset HMDB Metabolites of Enzymes
Set type: metabolite
Association: protein-metabolite associations by manual literature curation
Measurement: association by literature curation

Genes (77):
- PLD3 (phospholipase D family member 3)
- PITPNA (phosphatidylinositol transfer protein alpha)
- PLA2G4A (phospholipase A2 group IVA)
- ATP11B (ATPase phospholipid transporting 11B (putative))
- ATP8B2 (ATPase phospholipid transporting 8B2)
- ATP8A2 (ATPase phospholipid transporting 8A2)
- PITPNM1 (phosphatidylinositol transfer protein membrane associated 1)
- ATP8B1 (ATPase phospholipid transporting 8B1)
- PLD6 (phospholipase D family member 6)
- PLSCR3 (phospholipid scramblase 3)
- PLA2G6 (phospholipase A2 group VI)
- ABCB4 (ATP binding cassette subfamily B member 4)
- LCAT (lecithin-cholesterol acyltransferase)
- PLA2G2F (phospholipase A2 group IIF)
- ATP8B4 (ATPase phospholipid transporting 8B4 (putative))
- ARFGAP1 (ARF GTPase activating protein 1)
- APOA5 (apolipoprotein A5)
- PLA2G3 (phospholipase A2 group III)
- PLA2G12A (phospholipase A2 group XIIA)
- LYPLA2 (lysophospholipase 2)
- PLD4 (phospholipase D family member 4)
- PCYT1B (phosphate cytidylyltransferase 1B, choline)
- ATP11A (ATPase phospholipid transporting 11A)
- PLA2G2D (phospholipase A2 group IID)
- PEBP1 (phosphatidylethanolamine binding protein 1)
- LPCAT3 (lysophosphatidylcholine acyltransferase 3)
- CLC (Charcot-Leyden crystal galectin)
- PLA2G2E (phospholipase A2 group IIE)
- PLA2G12B (phospholipase A2 group XIIB)
- LRAT (lecithin retinol acyltransferase)
- ATP10D (ATPase phospholipid transporting 10D (putative))
- MOGAT2 (monoacylglycerol O-acyltransferase 2)
- BDH1 (3-hydroxybutyrate dehydrogenase 1)
- PLA2G1B (phospholipase A2 group IB)
- SGMS2 (sphingomyelin synthase 2)
- PLB1 (phospholipase B1)
- LYPLA1 (lysophospholipase 1)
- PLA2G5 (phospholipase A2 group V)
- CEPT1 (choline/ethanolamine phosphotransferase 1)
- PLA2G2A (phospholipase A2 group IIA)
- LPCAT2 (lysophosphatidylcholine acyltransferase 2)
- ATP11C (ATPase phospholipid transporting 11C (ATP11C blood group))
- CHKA (choline kinase alpha)
- PLA2G4F (phospholipase A2 group IVF)
- CHPT1 (choline phosphotransferase 1)
- PEMT (phosphatidylethanolamine N-methyltransferase)
- PLTP (phospholipid transfer protein)
- PLA2G10 (phospholipase A2 group X)
- LPCAT1 (lysophosphatidylcholine acyltransferase 1)
- PLA2G15 (phospholipase A2 group XV)
- PLD2 (phospholipase D2)
- PLSCR5 (phospholipid scramblase family member 5)
- PLA2G4C (phospholipase A2 group IVC)
- PEBP4 (phosphatidylethanolamine binding protein 4)
- SGMS1 (sphingomyelin synthase 1)
- SCGB1A1 (secretoglobin family 1A member 1)
- PLSCR2 (phospholipid scramblase 2)
- ATP10B (ATPase phospholipid transporting 10B (putative))
- ATP8A1 (ATPase phospholipid transporting 8A1)
- PLSCR1 (phospholipid scramblase 1)
- ATP8B3 (ATPase phospholipid transporting 8B3)
- PNPLA6 (patatin like domain 6, lysophospholipase)
- ATP9A (ATPase phospholipid transporting 9A)
- PITPNB (phosphatidylinositol transfer protein beta)
- PITPNM3 (PITPNM family member 3)
- PCTP (phosphatidylcholine transfer protein)
- PLD1 (phospholipase D1)
- PITPNM2 (phosphatidylinositol transfer protein membrane associated 2)
- PLA2G4D (phospholipase A2 group IVD)
- PLA2G4E (phospholipase A2 group IVE)
- PTDSS1 (phosphatidylserine synthase 1)
- PLSCR4 (phospholipid scramblase 4)
- PLA2G4B (phospholipase A2 group IVB)
- PLA2G2C (phospholipase A2 group IIC)
- PLCD3 (phospholipase C delta 3)
- ATP10A (ATPase phospholipid transporting 10A (putative))
- PCYT1A (phosphate cytidylyltransferase 1A, choline)

Set: PC(18:1(9Z)/20:3(5Z,8Z,11Z))
Link: http://www.hmdb.ca/metabolites/HMDB08112
